Disease: hypertensive retinopathy
Species: Xenopus laevis
Database: Alliance of Genome Resources disease annotations
Description: Degenerative changes to the RETINA due to HYPERTENSION.
Identifier: DOID:11561
Synonyms: Hypertensive Retinopathies
Parent terms: is a hypertension; is a retinal disease
Evidence codes: IEA electronic annotation

Associated genes (4):
- crp.2.L (C-reactive protein, pentraxin-related, gene 2 L homeolog): marker via orthology, IEA based on CRP (Hsa)
- crp.2.S (C-reactive protein, pentraxin-related, gene 2 S homeolog): marker via orthology, IEA based on CRP (Hsa)
- crp.4.L (C-reactive protein, pentraxin-related, gene 4 L homeolog): marker via orthology, IEA based on CRP (Hsa)
- crp.L (C-reactive protein, pentraxin-related L homeolog): marker via orthology, IEA based on CRP (Hsa)
